Organism: Rattus norvegicus
Source: Reactome, Enrichment Map gene sets
Note: members projected from human orthologs

Genes (13):
- Apaf1 (apoptotic peptidase activating factor 1)
- Apip (APAF1 interacting protein)
- Aven (apoptosis and caspase activation inhibitor)
- Casp3 (caspase 3)
- Casp7 (caspase 7)
- Casp9 (caspase 9)
- Cycs (cytochrome c, somatic)
- Cycsl2 (cytochrome c, somatic like 2)
- Cycsl3 (cytochrome c, somatic like 3)
- Diablol1 (diablo, IAP-binding mitochondrial protein like 1)
- Mapk1 (mitogen activated protein kinase 1)
- Mapk3 (mitogen activated protein kinase 3)
- Xiap (X-linked inhibitor of apoptosis)

Pathway: Cytochrome c-mediated apoptotic response
Identifier: 10184303
